Organism: Rattus norvegicus
Source: Alliance of Genome Resources disease annotations
Evidence codes: IEA electronic annotation

Associated genes (1):
- Bbip1 (BBSome interacting protein 1): implicated via orthology, IEA based on BBIP1 (Hsa), Bbip1 (Mmu)

Disease: Bardet-Biedl syndrome 18
A Bardet-Biedl syndrome that has material basis in homozygous mutation in the BBIP1 gene on chromosome 10q25.
Identifier: DOID:0110140
Synonyms: BBS18
Parent terms: is a Bardet-Biedl syndrome
